Organism: Homo sapiens
Source: Enrichr library lncHUB lncRNA Co-Expression
Set type: genes whose expression correlates most with the named gene across public RNA-seq samples
Resource: https://amp.pharm.mssm.edu/lnchub/

Genes (100):
- TH (tyrosine hydroxylase)
- GCH1 (GTP cyclohydrolase 1)
- GPR22 (G protein-coupled receptor 22)
- SKOR1 (SKI family transcriptional corepressor 1)
- TBX20 (T-box transcription factor 20)
- PAK3 (p21 (RAC1) activated kinase 3)
- NSG2 (neuronal vesicle trafficking associated 2)
- CHGA (chromogranin A)
- DGKK (diacylglycerol kinase kappa)
- PHOX2B (paired like homeobox 2B)
- KCNG4 (potassium voltage-gated channel modifier subfamily G member 4)
- INSRR (insulin receptor related receptor)
- PHOX2A (paired like homeobox 2A)
- CPLX2 (complexin 2)
- INA (internexin neuronal intermediate filament protein alpha)
- VWA5B2 (von Willebrand factor A domain containing 5B2)
- MRAP2 (melanocortin 2 receptor accessory protein 2)
- OPRM1 (opioid receptor mu 1)
- TSTD2 (thiosulfate sulfurtransferase like domain containing 2)
- DISP2 (dispatched RND transporter family member 2)
- DRD2 (dopamine receptor D2)
- JAKMIP1 (janus kinase and microtubule interacting protein 1)
- MAGEE2 (MAGE family member E2)
- MARCHF11 (membrane associated ring-CH-type finger 11)
- HNRNPUL2-BSCL2 (HNRNPUL2-BSCL2 readthrough (NMD candidate))
- DYNC1I1 (dynein cytoplasmic 1 intermediate chain 1)
- SYT2 (synaptotagmin 2)
- SLC18A2 (solute carrier family 18 member A2)
- KCNQ2 (potassium voltage-gated channel subfamily Q member 2)
- UCHL1 (ubiquitin C-terminal hydrolase L1)
- SLC24A2 (solute carrier family 24 member 2)
- NAP1L5 (nucleosome assembly protein 1 like 5)
- HCN1 (hyperpolarization activated cyclic nucleotide gated potassium channel 1)
- DDC (dopa decarboxylase)
- PRCD (photoreceptor disc component)
- GLRA1 (glycine receptor alpha 1)
- ST8SIA3 (ST8 alpha-N-acetyl-neuraminide alpha-2,8-sialyltransferase 3)
- TUB (TUB bipartite transcription factor)
- APLP1 (amyloid beta precursor like protein 1)
- SCG2 (secretogranin II)
- CHGB (chromogranin B)
- QDPR (quinoid dihydropteridine reductase)
- MAB21L1 (mab-21 like 1)
- DBH (dopamine beta-hydroxylase)
- HTATSF1 (HIV-1 Tat specific factor 1)
- TCEAL7 (transcription elongation factor A like 7)
- TTC8 (tetratricopeptide repeat domain 8)
- TERF2IP (TERF2 interacting protein)
- RIMBP2 (RIMS binding protein 2)
- DKK3 (dickkopf Wnt signaling pathway inhibitor 3)
- TMOD1 (tropomodulin 1)
- CACNA2D3 (calcium voltage-gated channel auxiliary subunit alpha2delta 3)
- TLX2 (T cell leukemia homeobox 2)
- BEGAIN (brain enriched guanylate kinase associated)
- TAGLN3 (transgelin 3)
- PTPRN (protein tyrosine phosphatase receptor type N)
- TMEM179 (transmembrane protein 179)
- NEUROD4 (neuronal differentiation 4)
- CELF4 (CUGBP Elav-like family member 4)
- GJD2 (gap junction protein delta 2)
- TPBGL (trophoblast glycoprotein like)
- FAM163A (family with sequence similarity 163 member A)
- SLC6A2 (solute carrier family 6 member 2)
- CALM1 (calmodulin 1)
- TMEM130 (transmembrane protein 130)
- BSCL2 (BSCL2 lipid droplet biogenesis associated, seipin)
- L1CAM (L1 cell adhesion molecule)
- CDK5R2 (cyclin dependent kinase 5 regulatory subunit 2)
- CYB561 (cytochrome b561)
- AKAIN1 (A-kinase anchor inhibitor 1)
- SYP (synaptophysin)
- CHRNA3 (cholinergic receptor nicotinic alpha 3 subunit)
- PRPH (peripherin)
- PROKR1 (prokineticin receptor 1)
- DIABLO (diablo IAP-binding mitochondrial protein)
- MAB21L2 (mab-21 like 2)
- RIPPLY2 (ripply transcriptional repressor 2)
- PLCXD3 (phosphatidylinositol specific phospholipase C X domain containing 3)
- NTRK1 (neurotrophic receptor tyrosine kinase 1)
- SYT4 (synaptotagmin 4)
- CFAP20 (cilia and flagella associated protein 20)
- EPHA8 (EPH receptor A8)
- SCG5 (secretogranin V)
- CELF3 (CUGBP Elav-like family member 3)
- RAB3C (RAB3C, member RAS oncogene family)
- PLCD4 (phospholipase C delta 4)
- SEZ6L2 (seizure related 6 homolog like 2)
- CHRNB4 (cholinergic receptor nicotinic beta 4 subunit)
- STMN2 (stathmin 2)
- PDZD8 (PDZ domain containing 8)
- SPOCK3 (SPARC (osteonectin), cwcv and kazal like domains proteoglycan 3)
- TMIE (transmembrane inner ear)
- GNG8 (G protein subunit gamma 8)
- ATP1A3 (ATPase Na+/K+ transporting subunit alpha 3)
- SHF (Src homology 2 domain containing F)
- NPBWR2 (neuropeptides B and W receptor 2)
- HAND2 (heart and neural crest derivatives expressed 2)
- FAIM2 (Fas apoptotic inhibitory molecule 2)
- KCNB2 (potassium voltage-gated channel subfamily B member 2)
- RET (ret proto-oncogene)

Gene list: LINC02317
